Set: coa6
Species: Danio rerio
Database: FishEnrichr library GO Biological Process 2018
Set type: genes annotated to a Gene Ontology biological process

Genes (43):
- abraa (actin binding Rho activating protein a)
- aplnrb (apelin receptor b)
- atp1b2b (ATPase Na+/K+ transporting subunit beta 2b)
- becn1 (beclin 1, autophagy related)
- ccm2 (CCM2 scaffold protein)
- chd7 (chromodomain helicase DNA binding protein 7)
- cldn5a (claudin 5a)
- dnah6 (dynein, axonemal, heavy chain 6)
- dnai1.1 (dynein, axonemal, intermediate chain 1, paralog 1)
- eya4 (EYA transcriptional coactivator and phosphatase 4)
- gata3 (GATA binding protein 3)
- gata4 (GATA binding protein 4)
- gata5 (GATA binding protein 5)
- gata6 (GATA binding protein 6)
- gfer (growth factor, augmenter of liver regeneration (ERV1 homolog, S. cerevisiae))
- gja1b (gap junction protein alpha 1b)
- gna13a (G protein subunit alpha 13a)
- gna13b (G protein subunit alpha 13b)
- hhex (hematopoietically expressed homeobox)
- ilk (integrin linked kinase)
- kras (KRas proto-oncogene, GTPase)
- mylk3 (myosin light chain kinase 3)
- ndufb11 (NADH:ubiquinone oxidoreductase subunit B11)
- pdgfra (platelet-derived growth factor receptor, alpha polypeptide)
- poc1b (POC1 centriolar protein B)
- ppm1kb (protein phosphatase, Mg2+/Mn2+ dependent 1Kb)
- rab23 (RAB23, member RAS oncogene family)
- rad21a (RAD21 cohesin complex component a)
- rarab (retinoic acid receptor, alpha b)
- rbpja (recombination signal binding protein for immunoglobulin kappa J region a)
- rbpjb (recombination signal binding protein for immunoglobulin kappa J region b)
- rp2 (RP2 activator of ARL3 GTPase)
- s1pr2 (sphingosine-1-phosphate receptor 2)
- scn12aa (sodium channel, voltage gated, type XII, alpha a)
- septin6 (septin 6)
- sgcd (sarcoglycan, delta (dystrophin-associated glycoprotein))
- smad4a (SMAD family member 4a)
- tafazzin (tafazzin, phospholipid-lysophospholipid transacylase)
- tbx1 (T-box transcription factor 1)
- tie1 (tyrosine kinase with immunoglobulin-like and EGF-like domains 1)
- ttc17 (tetratricopeptide repeat domain 17)
- wnt11 (wingless-type MMTV integration site family, member 11)
- yy1a (YY1 transcription factor a)
